thyrotropin-releasing hormone receptor activity
Rattus norvegicus, Gene Ontology annotations

Combining with thyrotropin-releasing hormone to initiate a change in cell activity.

Identifier: GO:0004997
Parent terms: is a G protein-coupled receptor activity
Aspect: molecular function
Evidence codes: IBA biological aspect of ancestor; IDA direct assay; IEA electronic annotation

Genes annotated directly (2):
- Mlnr (motilin receptor): enables, IDA PMID:9735333; IEA
- Trhr (thyrotropin releasing hormone receptor): enables, IDA PMID:12023974; IEA; IBA
